Organism: Mus musculus
Source: TFLink, small- and large-scale evidence

Targets (17):
- Akap12 (A kinase anchor protein 12)
- Ccl7 (C-C motif chemokine ligand 7)
- Ccnd1 (cyclin D1)
- Cfdp1 (craniofacial development protein 1)
- Csrp2 (cysteine and glycine-rich protein 2)
- Dlk1 (delta like non-canonical Notch ligand 1)
- Folr1 (folate receptor alpha)
- Fos (Fos proto-oncogene, AP-1 transcription factor subunit)
- Gsc (goosecoid homeobox)
- Hspa5 (heat shock protein family A (Hsp70) member 5)
- Id1 (inhibitor of DNA binding 1, HLH protein)
- Igh (immunoglobulin heavy chain complex)
- Igh-VJ558 (immunoglobulin heavy chain (J558 family))
- Nsd1 (nuclear receptor-binding SET-domain protein 1)
- Sec23a (SEC23 homolog A, COPII coat complex component)
- Tgfb2 (transforming growth factor, beta 2)
- Tgfbr2 (transforming growth factor, beta receptor II)

Transcription factor: Gtf2i (general transcription factor II I)
